GO term: positive regulation of pre-miRNA processing
Species: Gallus gallus
Database: Gene Ontology annotations
Description: Any process that activates or increases the frequency, rate or extent of pre-microRNA processing.
Identifier: GO:2000633
Synonyms: positive regulation of miRNA maturation; positive regulation of pre-microRNA processing
Parent terms: is a positive regulation of miRNA processing; is a regulation of pre-miRNA processing
Regulates: positively regulates pre-miRNA processing
Aspect: biological process
Evidence codes: IEA electronic annotation

Genes annotated directly (2):
- DGCR8 (DGCR8, microprocessor complex subunit): involved in, IEA
- A0A8V0ZRA9: involved in, IEA
